Gene list: MP_ABNORMAL_CREATINE_LEVEL
Species: Mus musculus
Database: MSigDB 2026.2.Mm, Mammalian Phenotype Ontology
Description: anomaly in the amount of the amino acid that is found in muscle tissue of vertebrates as phosphocreatine and supplies energy for muscle contraction when metabolized
Exact source: MP:0010060

Members (8):
- Atp7a (ATPase, copper transporting, alpha polypeptide)
- Cfh (complement component factor h)
- Gamt (guanidinoacetate methyltransferase)
- Gatm (glycine amidinotransferase (L-arginine:glycine amidinotransferase))
- Opa1 (OPA1, mitochondrial dynamin like GTPase)
- Slc4a11 (solute carrier family 4, sodium bicarbonate transporter-like, member 11)
- Slc6a8 (solute carrier family 6 (neurotransmitter transporter, creatine), member 8)
- Stat6 (signal transducer and activator of transcription 6)
